Organism: Rattus norvegicus
Source: Gene Ontology annotations
Aspect: biological process
Evidence codes: IEA electronic annotation; ISO sequence orthology; ISS sequence or structural similarity

Genes annotated directly (2):
- Sox11 (SRY-box transcription factor 11): involved in, ISS; IEA; ISO
- Phactr4 (phosphatase and actin regulator 4): involved in, IEA; ISO

GO term: closure of optic fissure
The closure of the temporary ventral gap in the optic cup that contributes to its shaping.
Identifier: GO:0061386
Parent terms: is a morphogenesis of an epithelial sheet; part of optic cup morphogenesis involved in camera-type eye development
